# MAF human tf ARCHS4 coexpression

Organism: Homo sapiens
Source: Enrichr library ARCHS4 TFs Coexp
Set type: genes whose expression correlates most with the named gene across public RNA-seq samples
Resource: http://amp.pharm.mssm.edu/archs4

Genes (299):
AADACL2, ABCC13, ABCG2, ABRAXAS2, ACE, ACE2, ACOX1, ACSL5, ADAMDEC1, ADGRF5P1, ADGRG7, ADORA3, ADRB2, ADTRP, AF186192.5, AKAP9, AKR1B10P2, AKR7A3, ALDOB, AMER2, AMN, ANO9, ANPEP, AOC1, AP000593.6,
APOA4, APOBEC1, ARHGAP21, ARSB, B3GALT5, B3GNT5, BACH2, BAIAP2L2, BARX2, BCL11B, BFAR, BHLHE41, BICRAL, BIRC6, BTNL3, BTNL8, C11orf86, C17orf78, C1GALT1P1, C1orf115, C1QB, CAVIN4, CCL15-CCL14, CCL25, CCL3L3,
CCL4, CCL4L2, CD28, CD6, CD84, CDHR2, CDHR5, CDNF, CDX2, CEP350, CES2, CHP2, CIDEB, CLCA1, CLCN1, CLHC1, CLRN3, CPEB2, CPO, CREB3L3, CTD-2302E22.5, CTLA4, CUBN, CX3CR1, CXCL14,
CYBRD1, CYP2C18, CYP4F12, CYP4F2, DACT1, DCX, DEFA5, DEFA6, DGAT1, DGKI, DHRS11, DMBT1, DPEP1, DPP4, DSG1, DYNAP, EEA1, EGR2, EIF4A1P10, ENPEP, ENPP7, ENTPD8, EPHX2, EPS8L3, ERAP1,
ERBB4, ERICH4, FABP2, FABP6, FAM13A, FAM3B, FCGBP, FCGR1A, FMO1, FNBP1L, GBA3, GBP3, GIPC2, GLTP, GNA11, GPR34, GPRIN3, GRIA1, GUCA2A, GUCA2B, GUCY2C, HEPH, HHLA2, HIGD1AP17, HMGB1P14,
HNF4A, HNF4G, HSD17B2, IFNGR1, IGDCC4, IGLC1, IGLL5, IGLV2-14, ISX, ITGAL, ITGB7, ITLN2, JUNB, JUND, KAT2B, KCNJ13, KCTD12, KDM5B, KHK, KLF5, KLRB1, KMT2E, KPLCE, KRT77, LCE1E,
LCT, LINS1, LPGAT1, LRRC19, LRRC66, LYG2, LYVE1, MAOA, MAP3K2, MARK1, MEF2C, MEP1A, MEP1B, MGAM, MISP, MMP16, MOGAT2, MRPL35P3, MS4A10, MTTP, MUC13, MUC17, MUC2, MUC20P1, MUC3A,
MYO1A, MYO7A, NAALADL1, NBEA, NCCRP1, NHERF4, NKAPL, NLRP6, NOL11, NPIPB5, NR1H4, NRXN1, NXPH2, OAT, OCLM, OPTN, OSBPL9P4, OTC, OTUD1, PAK5, PANK1, PBLD, PBXIP1, PCK1, PCMTD1,
PDCD1, PHGR1, PLB1, PLS1, PLXDC2, PMP22, PMS2CL, POF1B, PPP1R14D, PPP2R5E, PRAP1, PRDM1, PRR15L, RAB41, RBM18, RBP2, REG3A, RGS1, RNF19A, RORA, RP11-1109M24.7, RP11-312B8.2, RP11-432B6.1, RP11-453E17.3, RP11-571F15.3,
RP11-82O19.2, RP3-382I10.7, RPL7P17, RTP5, SATB2, SCIN, SELENOP, SFMBT2, SI, SIAH3, SLAIN1, SLC10A2, SLC13A1, SLC13A2, SLC15A1, SLC23A1, SLC28A1, SLC39A5, SLC3A1, SLC46A3, SLC51B, SLC5A1, SLC5A12, SLC5A9, SLC68A2P,
SLC6A1, SLC6A19, SLC7A7, SLC7A9, SLCO2B1, SMPDL3A, SMU1, SOCS5, SOWAHA, SP4, SPRED1, SRGAP2, ST6GAL1, SULT1B1, SYNDIG1, TCF4, TDP2, TEP1, TM4SF20, TM6SF2, TMEM184A, TMEM236, TMEM253, TMEM82, TMIGD1,
TMIGD3, TMPOP2, TNPO1P2, TNPO1P3, TOX2, TXNDC11, UGT2A3, UGT2B17, UNC5CL, USH1C, UVRAG, VIL1, VSIG4, XDH, XPNPEP2, ZAP70, ZBTB38, ZCCHC2, ZDHHC8BP, ZFP36L1, ZNF275, ZNF311, ZNF791, ZZEF1
